# cytoplasmic translation

Organism: Gallus gallus
Source: Gene Ontology annotations
Aspect: biological process
Evidence codes: IBA biological aspect of ancestor; IEA electronic annotation; ISS sequence or structural similarity

The chemical reactions and pathways resulting in the formation of a protein in the cytoplasm. This is a ribosome-mediated process in which the information in messenger RNA (mRNA) is used to specify the sequence of amino acids in the protein.

Genes annotated directly (2):
- RPL10L (ribosomal protein L10-like): involved in, ISS
- RPS6 (ribosomal protein S6): involved in, IEA; ISS

Genes annotated directly: involved in, IBA (19):
RPS21, RPL22, RPSA2, RPLP1, RPL39L, ZC3H15, LOC107055485, DRG1, DRG2, RPS24, LOC107049046, RPL9, RPL22L1, RPL36, RPL36A, RPS29, RPL29, RPL26, RPL31

Genes annotated directly: involved in, IEA (13):
RPL10A, RPL13, RPL19, RPL21, RPL23, RPL23A, RPL3, RPL37, RPL4, RPL5, RPL7, RPS26, RPS28

Genes annotated directly: involved in, IBA; IEA (6):
- RPL18A (ribosomal protein L18a)
- SARS1 (seryl-tRNA synthetase 1)
- RPLP0 (ribosomal protein lateral stalk subunit P0)
- RPL8 (ribosomal protein L8)
- RPL6 (ribosomal protein L6)
- RPL15 (ribosomal protein L15)

Further genes annotated to more specific terms (57):
- ABCE1 (ATP binding cassette subfamily E member 1 (L blood group))
- ANKZF1 (ankyrin repeat and zinc finger domain containing 1)
- ASCC2 (activating signal cointegrator 1 complex subunit 2)
- ASCC3 (activating signal cointegrator 1 complex subunit 3)
- CDK5RAP3 (CDK5 regulatory subunit associated protein 3)
- DDRGK1 (DDRGK domain containing 1)
- DENR (density regulated re-initiation and release factor)
- DHX29 (DExH-box helicase 29)
- EIF2B1 (eukaryotic translation initiation factor 2B subunit alpha)
- EIF2B2 (eukaryotic translation initiation factor 2B subunit beta)
- EIF2B3 (eukaryotic translation initiation factor 2B subunit gamma)
- EIF2B4 (eukaryotic translation initiation factor 2B subunit delta)
- EIF2B5 (eukaryotic translation initiation factor 2B subunit epsilon)
- EIF2D (eukaryotic translation initiation factor 2D)
- EIF2S3 (eukaryotic translation initiation factor 2 subunit gamma)
- EIF3A (eukaryotic translation initiation factor 3 subunit A)
- EIF3B (eukaryotic translation initiation factor 3 subunit B)
- EIF3D (eukaryotic translation initiation factor 3 subunit D)
- EIF3E (eukaryotic translation initiation factor 3 subunit E)
- EIF3F (eukaryotic translation initiation factor 3 subunit F)
- EIF3G (eukaryotic translation initiation factor 3, subunit G)
- EIF3H (eukaryotic translation initiation factor 3 subunit H)
- EIF3I (eukaryotic translation initiation factor 3 subunit I)
- EIF3J (eukaryotic translation initiation factor 3 subunit J)
- EIF3K (eukaryotic translation initiation factor 3 subunit K)
- EIF3L (eukaryotic translation initiation factor 3 subunit L)
- EIF3M (eukaryotic translation initiation factor 3 subunit M)
- EIF4A2 (eukaryotic translation initiation factor 4A2)
- EIF4E2 (eukaryotic translation initiation factor 4E family member 2)
- GCN1 (GCN1, eIF2 alpha kinase activator homolog)
- GIGYF2 (GRB10 interacting GYF protein 2)
- KLHDC10 (kelch domain containing 10)
- LTN1 (listerin E3 ubiquitin protein ligase 1)
- MCTS1 (MCTS1, re-initiation and release factor)
- MIF4GD (MIF4G domain containing)
- MRPL58 (mitochondrial ribosomal protein L58)
- MTIF2 (mitochondrial translational initiation factor 2)
- MTRES1 (mitochondrial transcription rescue factor 1)
- MTRFR (mitochondrial translation release factor in rescue)
- NEMF (nuclear export mediator factor)
- PELO (pelota mRNA surveillance and ribosome rescue factor)
- RACK1 (receptor for activated C kinase 1)
- RCHY1 (ring finger and CHY zinc finger domain containing 1)
- RNF14 (ring finger protein 14)
- RNF25 (ring finger protein 25)
- RPLP2 (ribosomal protein lateral stalk subunit P2)
- SAYSD1 (SAYSVFN motif domain containing 1)
- SKIV2L (Ski2 like RNA helicase)
- TCF25 (transcription factor 25)
- TRIP4 (thyroid hormone receptor interactor 4)
- TRNT1 (tRNA nucleotidyl transferase 1)
- TTC37 (tetratricopeptide repeat domain 37)
- UFL1 (UFM1 specific ligase 1)
- UFSP2 (UFM1 specific peptidase 2)
- USP10 (ubiquitin specific peptidase 10)
- WDR61 (WD repeat domain 61)
- ZNF598 (zinc finger protein 598)

Identifier: GO:0002181
Parent terms: is a translation
Child terms with annotated genes: cytoplasmic translational elongation (32); cytoplasmic translational initiation (25)
